Organism: Candida albicans SC5314
Source: Candida Genome Database phenotype annotations

Genes whose perturbation gives this phenotype (1):
- SPT23 (Spt23p): repressible, heterozygous diploid, classical genetics PMID:16415349

Phenotype: auxotrophy (unsaturated fatty acid)
Parent terms: is a auxotrophy
